endosomal transport
Candida albicans SC5314, Gene Ontology annotations

The directed movement of substances mediated by an endosome, a membrane-bounded organelle that carries materials enclosed in the lumen or located in the endosomal membrane.

Identifier: GO:0016197
Synonyms: endosome localisation
Parent terms: is a vesicle-mediated transport; is a intracellular transport
Child terms with annotated genes: endocytic recycling (12); endosome transport via multivesicular body sorting pathway (21); retrograde transport, endosome to Golgi (29); vesicle-mediated transport between endosomal compartments (1)
Aspect: biological process
Evidence codes: IBA biological aspect of ancestor; IEA electronic annotation

Genes annotated directly (1):
- CAALFM_C200870WA (uncharacterized protein): acts upstream of or within, IEA

Genes annotated directly: involved in, IBA (5):
VPS4, CTA3, PAN1, VPS16, END3

Further genes annotated to more specific terms (53):
APL2 APL4 APM1 BOI2 BRO1 CAALFM_C100320WA CAALFM_C104340CA CAALFM_C108340CA CAALFM_C110840CA CAALFM_C111920WA CAALFM_C201340WA CAALFM_C202840CA CAALFM_C203340WA CAALFM_C402920WA CAALFM_C405160CA CAALFM_C405790WA CAALFM_C406650WA CAALFM_C502830WA CAALFM_C602180WA CAALFM_C700790WA CAALFM_C703970CA CAALFM_CR01080WA CAALFM_CR03130WA CAALFM_CR05310WA CAALFM_CR06520CA
CSU57 CTA1 DNF3 DRS2 ENT3 GGA2 HSE1 MON2 PEP8 RIC1 SNF7 SNX4 VPS15 VPS17 VPS2 VPS20 VPS22 VPS24 VPS27 VPS28 VPS35 VPS36 VPS51 VPS52 VPS53
VPS54 VTI1 YPT53
